Transcription factor: ZNF28 (zinc finger protein 28)
Species: Homo sapiens
Database: ChEA3 tissue library, breast
Content: genes co-expressed with the factor in samples of this tissue

Co-expressed genes (299):
ZNF468, ZNF525, PHLPP2, ZNF253, NSUN3, ZNF816, INIP, ZNF250, ZNF799, ZNF761, FUT1, ZNF845, ATF7IP2, ZNF701, ZNF772, ORC2, ZNF85, ZNF681, LNX2, PTPN4, MCM9, CTD-2245F17.3, RP11-506B6.7, GTPBP10, ZNF726,
RP11-705C15.2, MGAT4EP, PTPN3, LCA5L, ZNF765, ZNF100, ZNF483, CD160, ZNF724, PEX13, TOGARAM1, USP37, SLC30A5, ZNF321P, FNDC7, NAP1L6P, ZNF329, ATAD2B, ZNF708, RP5-1198O20.5, ZNF567, ZFP30, ZNF564, TYW5, CCDC186,
METTL2A, ZNF675, HAMP, PAPOLG, ZNF616, DPY19L3, NBPF1, ECD, ZNF124, CTD-2192J16.17, MPHOSPH9, DTWD2, FZD3, SCN10A, DEPDC4, CTC-539A10.7, KICS2, TBC1D30, POLR2D, ZNF254, ARID2, ZNF260, ZNF619, AP006285.1, AP006285.2,
RNASEL, CAND1, SLC22A20P, ZNF778, AC136289.1, FAM221A, ZNF791, ZNF596, MCM10, ZNF623, KCTD18, ENPP7P8, SLC25A15P4, ENPP6, PABIR3, ZNF14, H4C16, TRMT2B, WDR5B, STX17, CCDC83, TAS2R43, AKAP5, TAF8, LIN54,
TUNAR, SUGT1P3, SIX4, TBC1D31, PUS10, CFAP97D1, TNKS2, TRPM7, SPPL2A, LMNTD1, ZNF480, FANCD2, ZNF615, ZNF736, CRIPTO, RP11-307A17.2, MFSD8, TCP11L2, KRT18P33, ZNF443, RP5-961K14.2, NBPF3, PMS2, TBPL2, GNL3L,
MPZL3, AC114812.9, ZNF614, ALOX15, NUP35, SEC22A, HSCB, ZNF723, TSSC2, ATP6V1G1P7, ZNF252P, PANK1, AC026248.1, SLC38A1, AP1G1, ZNF283, BRI3BP, ZYG11A, ZNF718, DNAJC14, NKAPP1, FAM178B, KRT18P7, RP11-809N15.3, POLQ,
SP4, ZNF12, ADAT1, AIMP1P1, AKR1B1P8, KRABD5, ZDHHC20, SPIN2A, GRHL2, RP11-673D15.8, RPS7P9, PNLIP, BOLA2P2, RP11-688D15.2, UPRT, TBK1, GDAP2, AP000936.5, RP11-79P5.10, AC007395.4, CFAP54, FRG2C, ZNF725P, DLEU1, QTRT2,
ZNF627, SYNJ2BP, AC073135.3, ESRRAP2, CLUHP10, GAB4, CMTR2, ZBTB37, NR5A2, CSNK1A1P3, RP5-935K16.2, NDUFA5P9, OR56A4, SEC11A, ZNF847P, MAS1LP1, CTD-2331H12.8, RP11-193H5.9, TRAV15, AE000659.41, XXBAC-BPG13B8.11, PTP4A1P7, MRPL50P1, SYAP1, ZNF510,
HIPK1, GSTCD, AP000641.1, AC004854.5, RIPK3, ZNF737, OR9I3P, RP11-193H5.7, RP11-641C17.2, AC069542.1, RP11-170L3.7, FRG2EP, DHRS4, RTN3P1, VPS33B, FUNDC2, STYX, RP11-551L14.4, MED13, SPIN2B, CT476828.11, CT476828.22, GAPDHP50, PHTF1, SLC35F5,
OR5AP2, DYDC1, DNAJA1P6, ZNF625, TUBA5P, MGA, RP3-509I19.1, RCL1, CTA-242H14.1, ZNF805, C20orf144, RP11-270F18.2, TPM3P9, ANKRD18EP, RNF11P2, AC079448.1, AL137860.1, MAGEB6, BRCA2, NDE1P2, SYF2P2, LINC02210, TMEM184C, TAS2R30, RP11-616M22.10,
BBS5, KRT18P6, SPATS2, IL4, NCR2, NAA25, PPP6R3, FRG2B, ZNF680, RALGAPA1, RP11-429P3.2, RP4-701O16.5, LRRC58, ZNF878, SLC12A2, SETDB2, OR10D4P, UBXN7, HNRNPA3P12, INTS2, ZNF730, ZBTB6, DGKH, AMDHD1, SPICE1,
RP11-58E21.1, HMGN2P11, LRRC34, GTF2E1, NRXN3, ZNF148, BNIP3P37, ZNF550, DUXAP9, GNAI3, PDIK1L, ASB11, ATXN7, AC136352.3, CCSER1, METTL6, IL23R, PLEKHF2, PLD6, TIMM23B, INSL6, ZBTB11, KRT18P51, GPR139
